Organism: Drosophila melanogaster
Source: Gene Ontology annotations
Aspect: biological process
Evidence codes: IBA biological aspect of ancestor; IDA direct assay; IMP mutant phenotype

Genes annotated directly (2):
- JhI-21 (Juvenile hormone Inducible-21): involved in, IDA PMID:29382949
- Sesn (Sestrin): involved in, IMP PMID:35859173; IBA

GO term: cellular response to L-leucine
Any process that results in a change in state or activity of a cell (in terms of movement, secretion, enzyme production, gene expression, etc.) as a result of a L-leucine stimulus.
Identifier: GO:0071233
Parent terms: is a response to L-leucine; is a cellular response to amino acid stimulus; is a cellular response to nitrogen compound; is a cellular response to oxygen-containing compound
